AGO2
Homo sapiens, Harmonizome dataset Pathway Commons Protein-Protein Interactions

argonaute RISC catalytic component 2. This gene encodes a member of the Argonaute family of proteins which play a role in RNA interference. The encoded protein is highly basic, and contains a PAZ domain and a PIWI domain. It may interact with dicer1 and play a role in short-interfering-RNA-mediated gene silencing. Multiple transcript variants encoding different isoforms have been found for this gene. [provided by RefSeq, Sep 2009] (NCBI Entrez Gene Database, 27161)

Link: http://www.ncbi.nlm.nih.gov/gene/27161
Set type: interacting protein
Association: protein-protein associations from low-throughput or high-throughput protein-protein interaction data
Measurement: association by data aggregation

Genes (955):
AAAS, AAK1, AAMP, AARSD1, ABL2, ACAD11, ACADM, ACAT1, ACOX1, ACTA2, ACTB, ACTBL2, ACTN1, ADAR, AGK, AGL, AGO1, AGO3, AGO4, AHCY, AHNAK, AHSA1, AIFM1, AKAP8, AKT3,
ALB, ALDH1B1, ALDH2, ALDH3A2, ALDH9A1, ALDOC, ALYREF, AMPD1, ANK2, ANKFY1, ANKMY2, ANXA1, ANXA2, ANXA4, ANXA7, AP2A1, AP2M1, APBA3, APOBEC3B, ARAF, ARF1, ARF4, ARG1, ASAP3, ATAD3B,
ATG16L1, ATG3, ATG4A, ATG4B, ATG7, ATG9A, ATP1A1, ATP1A3, ATP5F1A, ATP5F1B, ATP5F1C, ATP5ME, ATP5MG, ATP5PO, ATP6V1G2, AURKB, AZGP1, AZI2, BAG4, BCKDHA, BCL2L2-PABPN1, BEND5, BMI1, BRIX1, BTRC,
BUB3, C18orf32, C1QBP, CACYBP, CAD, CALCOCO2, CALML5, CALR, CAND1, CANX, CAPZB, CARM1, CASS4, CAT, CBL, CBLB, CBR3, CCT2, CCT3, CCT4, CCT5, CCT6A, CCT7, CCT8, CDC37,
CDC37L1, CDC42BPG, CDC5L, CDIPT, CDK11A, CDK4, CDK9, CDKN2AIP, CDSN, CEP170, CEP250, CFL1, CHORDC1, CHTOP, CHUK, CIRBP, CIZ1, CKAP4, CKB, CLIC1, CLINT1, CLNS1A, CLTC, CLTCL1, CMSS1,
CNOT1, CNOT2, CNOT6, CNOT6L, CNOT7, CNOT8, COPA, COPB1, COPS5, COXFA4, CPS1, CPSF6, CRK, CRKL, CSNK2A1, CSNK2A2, CSTA, CSTB, CTPS1, CTSA, CTSD, CUL1, CUL2, CUL3, CUL5,
CYP2C8, CYP4Z2P, DAP3, DARS1, DAZAP1, DBT, DCAF7, DCD, DCP1A, DCP2, DDB1, DDOST, DDX1, DDX17, DDX20, DDX21, DDX24, DDX39A, DDX3X, DDX47, DDX5, DDX6, DENND3, DGAT2L7P, DHCR7,
DHX15, DHX30, DHX36, DHX58, DHX8, DHX9, DICER1, DLAT, DLD, DLST, DNAJA1, DNAJA2, DNAJB1, DNAJB11, DNAJB6, DNAJC10, DNAJC7, DOCK7, DOK1, DOK7, DPF2, DSC2, DSG1, DSG4, DSP,
DUT, DYNC1H1, DYNC1LI1, EBNA1BP2, ECH1, EDC4, EEF1A1, EEF1A2, EEF1B2, EEF1G, EEF2, EFTUD2, EGFR, EGLN1, EIF2AK2, EIF3L, EIF4A1, EIF4A3, EIF4B, EIF4E, EIF4EBP1, EIF5A, EIF5A2, EIF6, ELAVL1,
EMD, ENO1, ENO2, EPDR1, EPPK1, EPRS1, EPS15, ERH, EWSR1, EXOSC2, EXOSC3, EXOSC9, EZH2, EZR, F7, F8, FAM91A1, FASN, FAU, FBL, FKBP4, FKBP5, FLCN, FLG2, FLNA,
FLNB, FLNC, FMR1, FNIP1, FOLR1, FOXK1, FOXK2, FTO, FTSJ3, FUS, FXR1, FXR2, FYCO1, G3BP1, G3BP2, GABARAP, GABARAPL1, GABARAPL2, GALK1, GAPDH, GARS1, GART, GCN1, GEMIN4, GFAP,
GIGYF2, GLMN, GM2A, GMDS, GMPS, GNL3, GPC6, GPI, GPRASP2, GRB2, GRWD1, GSN, GSTP1, GTF2I, GTF3C3, GTPBP4, GUCY2F, GYG1, GYS1, H1-10, H1-2, H2AC4, H2BC13, H2BC21, H4C6,
HACD3, HADHA, HADHB, HERC5, HMMR, HNRNPA0, HNRNPA1, HNRNPA2B1, HNRNPA3, HNRNPAB, HNRNPC, HNRNPCL1, HNRNPD, HNRNPDL, HNRNPF, HNRNPH1, HNRNPH2, HNRNPH3, HNRNPK, HNRNPL, HNRNPM, HNRNPR, HNRNPU, HNRNPUL1, HNRNPUL2,
HPRT1, HRNR, HSD17B10, HSD17B4, HSF2, HSP90AA1, HSP90AA2P, HSP90AB1, HSP90AB2P, HSP90B1, HSPA1B, HSPA1L, HSPA4, HSPA4L, HSPA5, HSPA6, HSPA7, HSPA8, HSPA9, HSPB1, HSPD1, HSPE1, HSPH1, HTT, HYOU1,
IGBP1, IGF2BP1, IGF2BP3, IGHG2, IGHM, IGKV1-5, IKBKE, IKBKG, ILF2, ILF3, ILK, IMPDH2, INPPL1, IPO4, IPO5, IPO8, IPO9, IQCB1, IQGAP2, IQSEC1, IRF3, IRGQ, IRS4, JAK1, JUP,
KARS1, KBTBD6, KEAP1, KHDRBS1, KHSRP, KIFBP, KLHL12, KLHL29, KPNA2, KRT1, KRT10, KRT13, KRT14, KRT16, KRT17, KRT2, KRT24, KRT27, KRT3, KRT31, KRT33B, KRT35, KRT4, KRT5, KRT6A,
KRT6B, KRT6C, KRT71, KRT75, KRT76, KRT77, KRT78, KRT80, KRT82, KRT85, KRT9, KYAT3, LANCL1, LARP1, LDHA, LETM1, LETM2, LGALS3BP, LGALS7B, LGMN, LIG4, LIN7A, LMNA, LRRC15, LRRC4,
LRRC40, LRRC47, LRRK2, LSM2, LTV1, LUC7L2, LYAR, MAP1A, MAP1B, MAP1LC3A, MAP1S, MAP4, MAP4K5, MAP7D1, MAPKAPK2, MARS1, MAT2A, MATR3, MAVS, MCCC2, MCL1, MCM3, MCM4, MCM5, MCMBP,
MDH2, MDN1, MEX3D, MIB1, MIF, MLF2, MLLT11, MOV10, MPP2, MRPS11, MRPS14, MRPS22, MRPS27, MSH6, MSI1, MTA2, MTAP, MTHFD1, MTHFD1L, MTPAP, MTPN, MYBBP1A, MYCBP, MYCBP2, MYH9,
MYL6, MYO1B, NACA, NAP1L1, NAP1L4, NBR1, NCBP1, NCOA5, NCOA7, NDUFS2, NEDD4, NEK1, NEK9, NFKB1, NIF3L1, NIPSNAP1, NIPSNAP2, NKRF, NME1, NOC3L, NOM1, NONO, NOP2, NPM1, NR3C1,
NSMAF, NUCLEOLIN, NUDC, NUDCD3, NUDT1, NUDT21, NUP107, NUP133, NUP153, NUP155, NUP160, NUP188, NUP205, NUP210, NUP214, NUP35, NUP37, NUP42, NUP43, NUP50, NUP54, NUP58, NUP62, NUP85, NUP88,
NUP93, NUP98, NXF1, OAT, OBI1, OBSL1, OPTN, OTOP2, OTUD4, OXA1L, P4HB, PABPC1, PABPC4, PABPN1, PACS1, PAICS, PAIP2, PASK, PCBD1, PCBP1, PCBP2, PCMT1, PCNA, PDCD2, PDCD6,
PDCD6IP, PDIA3, PDIA6, PDXK, PEBP1, PEF1, PFKP, PFN1, PFN2, PGAM2, PGAM5, PGK1, PHB1, PHB2, PHGDH, PIK3R1, PIK3R2, PIK3R3, PIP, PIWIL1, PIWIL4, PKM, PKP1, PLEC, PLOD1,
PLOD3, PLRG1, PLS3, PNPLA2, POF1B, POFUT2, POLR2A, POLR2E, POM121, PPA1, PPIA, PPP1CC, PPP2CA, PPP2R1A, PPP2R2B, PPP3CB, PRDX1, PRDX2, PRDX3, PRDX4, PRDX6, PRKAR1A, PRKAR2A, PRKCI, PRKDC,
PRKRA, PRMT1, PRMT5, PRNP, PRPF19, PRPF31, PRPF38B, PRPF39, PRPF6, PRPH, PRRC2C, PSMA6, PSMB1, PSMB2, PSMB5, PSMC3, PSMD2, PSMD3, PSPC1, PTBP1, PTCD3, PTGES3, PTS, PUF60, PURA,
PWP1, PYGL, QPCT, QPCTL, RAB11FIP5, RAB15, RAB1A, RAB33B, RAB39A, RAB7A, RACK1, RADX, RAE1, RANBP2, RANBP6, RAPGEF1, RASSF1, RASSF5, RB1CC1, RBBP4, RBBP5, RBBP6, RBM10, RBM12B, RBM14,
RBM15, RBM15B, RBM22, RBM28, RBM3, RBM34, RBM39, RBM4, RBM4B, RBMX, RBMXL2, RCBTB1, RCC2, RCN2, RDX, RFC1, RFC2, RFC4, RNF149, RNPS1, RO60, RPL10, RPL10A, RPL10L, RPL11,
RPL12, RPL13, RPL13A, RPL14, RPL15, RPL17, RPL18, RPL18A, RPL19, RPL21, RPL22, RPL23, RPL23A, RPL24, RPL26, RPL27, RPL27A, RPL28, RPL29, RPL3, RPL30, RPL31, RPL34, RPL35, RPL35A,
RPL36, RPL37A, RPL38, RPL4, RPL5, RPL6, RPL7, RPL7A, RPL8, RPLP0, RPLP1, RPLP2, RPN1, RPS10, RPS10P5, RPS11, RPS12, RPS13, RPS14, RPS15A, RPS16, RPS17, RPS18, RPS19, RPS2,
RPS20, RPS23, RPS24, RPS25, RPS26, RPS27, RPS27L, RPS3, RPS3A, RPS4X, RPS5, RPS6, RPS7, RPS8, RPS9, RPTN, RRP1, RSL1D1, RTCB, RTRAF, RUVBL1, RUVBL2, S100A11, S100A16, S100A8,
S100A9, SAFB, SAFB2, SAMHD1, SART3, SCFD1, SDHA, SDHB, SEC23A, SEC23B, SEC24A, SEC24B, SEC24C, SEC61A1, SEH1L, SERBP1, SERPINB13, SERPINB2, SERPINB3, SERPINB4, SERPINH1, SET, SF3A1, SF3B1, SF3B2,
SF3B3, SF3B4, SFN, SFPQ, SHC1, SLC25A1, SLC25A10, SLC25A13, SLC25A22, SLC25A3, SLC25A5, SLC25A6, SLC4A5, SLC7A9, SMARCA4, SMARCB1, SMARCC1, SMARCC2, SMC1A, SNHG32, SNRNP200, SNRNP27, SNRNP70, SNRPA, SNRPB,
SNRPC, SNRPD1, SNRPD2, SNRPD3, SNRPE, SNRPF, SNRPG, SOS1, SOS2, SPIN1, SPTAN1, SPTBN1, SQSTM1, SRP14, SRP9, SRPK1, SRPX, SRRM2, SRRT, SRSF1, SRSF10, SRSF11, SRSF2, SRSF3, SRSF4,
SRSF5, SRSF7, SRSF9, SSB, SSBP1, SSR4, STAU1, STAU2, STBD1, STIP1, STK3, STK38, STK4, STOML2, STRAP, STRBP, STUB1, SUCLA2, SUGT1, SUN2, SUPT16H, SYNCRIP, SYNE1, TAB1, TAF15,
TAGLN2, TANK, TARBP2, TARDBP, TBC1D2B, TBK1, TBKBP1, TCP1, TECR, TEDC1, TENM3, TEX10, TF, TFG, TGM1, TGM3, THOC6, TIA1, TIAL1, TIMM50, TMC1, TMED10, TMEFF2, TMEM160, TMEM33,
TMEM64, TNF, TNRC6A, TNRC6B, TNRC6C, TOP1, TOP2A, TP53, TP63, TP73, TPR, TRA2A, TRAF2, TRAP1, TRIM21, TRIM28, TRIM41, TRIM45, TRIM71, TRMT1, TSLIG3A, TSN, TSNAX, TSR2, TTBK2,
TTC4, TUBA1A, TUBA1C, TUBA3C, TUBA4A, TUBB, TUBB1, TUBB2A, TUBB4A, TUBB4B, TUFM, TUT4, TXLNA, TXN, U2AF1, U2AF2, U2SURP, UBA5, UBA52, UBASH3A, UBASH3B, UBC, UBE2L3, UNC80, UPF1,
VDAC2, VIM, VSIG8, VTN, WBP2, WDR11, WDR45B, WDR5, WDR62, WDR77, XPO1, XRCC5, XRCC6, XRN1, XRN2, YAE1, YBX1, YBX3, YLPM1, YTHDC2, YTHDF1, YWHAB, YWHAE, YWHAZ, ZBP1,
ZCCHC8, ZMAT3, ZNF326, ZNF638, ZNG1B
